Organism: Drosophila melanogaster
Source: Alliance of Genome Resources disease annotations
Evidence codes: IEA electronic annotation

Associated genes (2):
- Fmo-1 (Flavin-containing monooxygenase 1): implicated via orthology, IEA based on FMO3 (Hsa)
- Fmo-2 (Flavin-containing monooxygenase 2): implicated via orthology, IEA based on FMO3 (Hsa)

Disease: trimethylaminuria
An inherited metabolic disorder characterized by the inability to break down trimethylamine and has material basis in homozygous or compound heterozygous mutation in the gene encoding flavin-containing monooxygenase-3 on chromosome 1q24.
Identifier: DOID:0080361
Synonyms: fish malodor syndrome; fish odor syndrome; FMO3-related disorder; FMO3-RELATED DISORDERS; stale fish syndrome; TMAU
Parent terms: is a autosomal recessive disease; is a inherited metabolic disorder
